Organism: Saccharomyces cerevisiae S288C
Source: Gene Ontology annotations
Aspect: molecular function
Evidence codes: EXP inferred from experiment; IBA biological aspect of ancestor; IDA direct assay; IEA electronic annotation; IMP mutant phenotype; ISS sequence or structural similarity

Genes annotated directly (3):
- FKS1: enables, EXP PMID:12185837; EXP PMID:12399379; IDA PMID:7528927; IMP PMID:7528927; 5 more
- FKS3: enables, IEA; ISS; IBA; ISS PMID:17158736
- GSC2: enables, EXP PMID:16116083; EXP PMID:17158736; IDA PMID:7565718; IDA PMID:7649185; 2 more

Complexes and other annotated entities (1):
- 1,3-beta-D-glucan synthase complex, FKS1-RHO1 variant: enables, IDA PMID:8602515

GO term: 1,3-beta-D-glucan synthase activity
Catalysis of the reaction: UDP-glucose + [(1->3)-beta-D-glucosyl](n) = UDP + [(1->3)-beta-D-glucosyl](n+1).
Identifier: GO:0003843
Synonyms: beta-1,3-glucan synthase activity; callose synthase activity
Parent terms: is a UDP-glucosyltransferase activity
